GO term: cleavage in ITS2 between 5.8S rRNA and LSU-rRNA of tricistronic rRNA transcript (SSU-rRNA, 5.8S rRNA, LSU-rRNA)
Species: Macaca mulatta
Database: Gene Ontology annotations
Description: Endonucleolytic cleavage within ITS2 between the 5.8S rRNA and the LSU-rRNA of an rRNA molecule originally produced as a tricistronic rRNA transcript that contained the Small SubUnit (SSU) rRNA, the 5.8S rRNA, and the Large SubUnit (LSU) rRNA, in that order, from 5' to 3' along the primary transcript.
Identifier: GO:0000448
Synonyms: cleavage in ITS2 of tricistronic rRNA transcript to separate 5.8S and LSU rRNAs (SSU-rRNA, 5.8S rRNA, LSU-rRNA)
Parent terms: is a endonucleolytic cleavage of tricistronic rRNA transcript (SSU-rRNA, 5.8S rRNA, LSU-rRNA); part of maturation of LSU-rRNA from tricistronic rRNA transcript (SSU-rRNA, 5.8S rRNA, LSU-rRNA); part of maturation of 5.8S rRNA from tricistronic rRNA transcript (SSU-rRNA, 5.8S rRNA, LSU-rRNA)
Aspect: biological process
Evidence codes: IBA biological aspect of ancestor; IEA electronic annotation

Genes annotated directly (3):
- BOP1 (BOP1 ribosomal biogenesis factor): involved in, IEA
- A0A5F8ACZ9: involved in, IBA
- NOL9 (nucleolar protein 9): involved in, IBA
